MP_DELAYED_EYELID_OPENING
Mus musculus, MSigDB 2026.2.Mm, Mammalian Phenotype Ontology

late average time for the first postnatal eye opening

Exact source: MP:0001290

Members (33):
- Foxp2 (forkhead box P2)
- Ddc (dopa decarboxylase)
- Tor1a (torsin family 1, member A (torsin A))
- Src (src proto-oncogene, non-receptor tyrosine kinase)
- Cask (calcium/calmodulin dependent serine protein kinase)
- Gsx1 (GS homeobox 1)
- Hmbs (hydroxymethylbilane synthase)
- Inhbb (inhibin beta-B)
- Eml1 (echinoderm microtubule associated protein like 1)
- Cyp7a1 (cytochrome P450, family 7, subfamily a, polypeptide 1)
- Ostm1 (osteopetrosis associated transmembrane protein 1)
- Rnd3 (Rho family GTPase 3)
- Adnp (activity-dependent neuroprotective protein)
- Plp1 (proteolipid protein (myelin) 1)
- Cdo1 (cysteine dioxygenase 1, cytosolic)
- Pygo2 (pygopus 2)
- Kmt2c (lysine (K)-specific methyltransferase 2C)
- Plag1 (pleiomorphic adenoma gene 1)
- Hspg2 (perlecan (heparan sulfate proteoglycan 2))
- Egr2 (early growth response 2)
- Satb1 (special AT-rich sequence binding protein 1)
- Map1b (microtubule-associated protein 1B)
- Snap25 (synaptosomal-associated protein 25)
- Adk (adenosine kinase)
- Dscam (DS cell adhesion molecule)
- Cbs (cystathionine beta-synthase)
- Foxp3 (forkhead box P3)
- Ngf (nerve growth factor)
- Hoxa5 (homeobox A5)
- Errfi1 (ERBB receptor feedback inhibitor 1)
- Rgs7 (regulator of G protein signaling 7)
- Nfix (nuclear factor I/X)
- Elovl3 (ELOVL fatty acid elongase 3)
